Organism: Xenopus tropicalis
Source: Alliance of Genome Resources disease annotations
Evidence codes: IEA electronic annotation

Associated genes (1):
- ryr3 (ryanodine receptor 3): implicated via orthology, IEA based on RYR3 (Hsa)

Disease: congenital myopathy 20
A congenital myopathy that has material basis in homozygous or compound heterozygous mutation in the RYR3 gene on chromosome 15q13 and that shows wide phenotypic variability. Some patients present in early childhood with proximal muscle weakness affecting the lower and upper limbs resulting in difficulties running and climbing, whereas others present soon after birth with congenital limb or distal contractures.
Identifier: DOID:0081352
Synonyms: CMYO20; CMYP20
Parent terms: is a autosomal recessive disease; is a congenital myopathy
